Organism: Homo sapiens
Source: Enrichr library ProteomicsDB 2020
Set type: proteins with high abundance in a cell line or tissue by mass spectrometry
Resource: https://www.proteomicsdb.org/

Genes (344):
LATS1 CTBP1 CKMT1B TPCN1 CENPV SIK2 RPL30 NTAN1 SPAG5 VAMP3 RPL7A GNB2 ARHGAP39 PDSS2 FSD1L NONO PGS1 RPL8 EPCAM CCP110 RPL10A PBLD REST PLEKHA6 ARID5B
HNRNPD RTN4IP1 MACROH2A1 CHGB SPHK2 SLC12A7 CELF1 PPP1R8 KRT1 UBP1 MTCH2 DDX5 CBX3 SNX14 CHMP4C SUCLG1 DDX39B ZNF629 IFRD2 AK2 CHDH USH1C RPS3A SNRPE RAD51AP1
PDZD11 TIMM10 CWC25 PCBP1 GLRX5 SSR3 AKR1C2 CBFA2T2 H1-0 SHMT1 PHB1 ATP5F1A FASTKD3 TRERF1 COQ6 LZTR1 PPIP5K1 CHTOP PKP1 KRT10 SOX9 NGEF NFIB SLC25A5 SLC35A3
ALDH1L1 IFNGR1 RPS6KA1 ME2 ATP8B1 RPS12 KRT75 FBXO11 ERBB3 ELAVL1 GPD1L IDH2 EPC1 SEPSECS ALKBH4 RPP25L NUP43 SNRNP40 MAPK13 MRPS35 AS3MT GRB7 HSPA9 TTC21B MYL6
IDH3G MLX NUDT19 EVI5 ARG2 SCP2 SAR1B PSMB1 OGDH CASP6 PDK2 HNRNPA3 KAT14 CSPP1 SNX7 PPTC7 LGALS4 RPS6 RGL2 VGLL4 PCCA DSC1 BARD1 TBX3 COQ9
ZFYVE26 CTNNA1 ALDH1B1 COQ3 NFU1 RBM4B KRT2 HNRNPU RMND1 SRRM1 ZMIZ1 LONP2 CNNM4 BDH1 MYH11 SNRPD3 RPS11 SEPTIN5 TXN2 CPS1 NUCB1 HNRNPF RPL17 SEPHS2 PPP1R1B
ALDH1A2 PPP1CA NANP ITGB8 STARD13 ENO3 RPS5 LYST DYNC1I1 AK3 TNRC6C CELSR1 CDC50B NFIX MYO1A RPSA NKIRAS2 DCAKD FAAP100 H2AC21 CHCHD7 TUBB8 ATP1A1 ISCA1 AHDC1
KIFC3 VDAC3 POLI QDPR KRT16 TIMM13 HMBOX1 SH2B1 ASPM ZBTB2 KDM6A SENP6 BCL11B ERP44 TARS3 DYNC2LI1 COPZ1 U2AF2 CYC1 MECR CASZ1 ALDH2 MTUS1 GCAT MDH2
VDAC2 ACAD8 WWOX GPX2 MYO6 KLC4 VPS8 TIMM8A ANXA13 PTGES3 RUFY3 NDUFS1 USP40 RPL13 DHRS3 ADAT1 DSTN H4C9 NT5DC4 RPS23 OSBPL7 RAE1 LMTK2 NDUFV1 TRAF4
SUMO2 LCLAT1 BRD1 CTNNB1 PANK2 ATP5F1B GLYR1 ACO2 RPS27L CDS1 CUTC RPL23 SFPQ ZBTB7B TARDBP DGCR8 HNRNPLL SREBF2 ZNF22 KRT9 MSI1 PKLR RPL12 ALG9 GPAM
PLCB3 RPL10 SUCLG2 DNAJC25 RBM39 PALM3 AUH SF1 TMEM102 CTNND1 THAP11 IRF6 RPS7 DSG1 GIPC2 PPP1R9A DEPTOR ZKSCAN1 CTBP2 NFS1 LIAS NFIA MCU GZF1 FAU
COQ7 RB1CC1 CTNNA2 MRPL12 CLCN3 ATP1B1 NME1 VIL1 CERS6 ING4 TBL1X ETFDH UQCRC1 PEX6 HNF4A RPS28 LIN54 OXNAD1 NDUFA13 COX7C POLRMT OSBPL6 ATP12A TRIM2 NHSL3
TMEM120A RPS19 CNPY4 PHF12 CCPG1 CORO2A PRPSAP1 NDUFAB1 ZBTB1 DCD ALDH18A1 NDEL1 EPB41L3 ELF3 PHB2 JUP MYO1D TMED7 OAT LARP6 PCCB FEZ2 PPIA GORASP1 DYNLL2
RPS14 SLC9A8 ATP7A IDH3A ANXA4 DHRS11 MMUT RNF121 RPS8 LIMK2 MRPL27 RING1 N4BP2 GTF2IRD1 PLEKHA7 FBL FCER1G SLC12A2 THAP4

Gene set: Cycling stem cycling crypt base columnar PDB:200050 Daughters light rep 2
